Organism: Homo sapiens
Source: Enrichr library PFOCR Pathways 2023
Set type: genes read from a pathway figure of a published paper
Resource: https://pfocr.wikipathways.org/

Genes (14):
IFNGR2, STAT1, IRF9, IFNAR1, IRF1, IFNGR1, SOCS1, JAK1, IFNG, JAK2, TYK2, STAT2, IFNAR2, PIAS1

Set: PMC7125809 F1
Study: PMC7125809
